Relations of Homo sapiens EXOSC8 in MSigDB transcription factor motif sets, through Pathway Commons

EXOSC8 has its expression controlled by GTF3A; NRF1.